MP_ABNORMAL_HEAD_MORPHOLOGY
Mus musculus, MSigDB 2026.2.Mm, Mammalian Phenotype Ontology

any structural anomaly of the portion of the body containing the brain and organs of sight, hearing, taste, and smell

Exact source: MP:0000432

Members (1227):
Jag1, Mtmr9, Dsg3, Postn, Sh3pxd2a, Enpp1, Gatad2b, Col11a2, Csf1r, Vmn2r116, Jak1, Ddr1, Tuba1a, Itga6, Hoxc13, Bcl2, Ubn2, Magee2, Cplane2, Sp8, Tmem132a, Mettl23, Hacd2, Ap3b1, Bmp5,
Nkx2-3, Nubp2, Nfkbiz, Cabp5, Pmm2, Krt5, Ngfr, Sfr1, Pole4, Cbx5, Agap1, Cacna1c, Asxl1, Lrrc32, Sfpq, Arid5b, Cask, Twsg1, Hmga2, Chrd, Nabp2, Tbx15, Foxc2, Ccnd1, Ppfibp1,
2700049A03Rik, Galnt3, Fam20c, Chst14, Ppox, Ranbp1, Shox2, Mitf, Crebbp, Trp53, Egfr, Jag2, Bbs4, Gnptab, Nfam1, Hoxa3, Gli3, Zic5, Kdm6a, Eps8l3, Bcas3, Alx4, Dhrs3, Rasl11b, Flg,
Hnrnph2, Gcn1, Shh, Fgf18, Tgfb3, Ift25, Tnfrsf11a, Lpar1, Cdk5rap2, Slc32a1, Kat2a, Gpc6, Ift27, Maf, Sorl1, Abcc6, Pfdn1, Hoxa5, Jkamp, Gjb3, Cilk1, Gramd1b, Ncoa6, Zmpste24, Cdk13,
Mybphl, Zdhhc20, Krtap9-5, Vangl2, Kitl, Dnmt3a, Kynu, Tmem94, Nrp2, Dnm3os, Tet1, Fam91a1, Lama3, Zzef1, Tubb2b, Grb2, Stt3b, Npy2r, Cfl1, Alx1, Npc1, Mc1r, Foxn4, Psip1, Ednra,
Gpr176, Enkur, Cfap161, Papss2, Tulp3, Brd4, Prrx1, Rtel1, Frem2, Myo5a, Wbp11, Sirt1, Nbea, Lamb3, Ccdc14, Crkl, Ep300, Schip1, Pten, Trps1, Tacc3, Pappa2, Ascl1, Prdm1, Tcf15,
Slc39a13, Spty2d1, Tyro3, Fign, Frem1, Tbx10, Appbp2, Hoxa2, Oas1c, Med12, Ehbp1, Asph, Ambn, Zeb1, Fhip1b, Agpat2, Mef2b, Nfe2l2, Ccdc39, Hspg2, Acvrl1, Atp6v0a1, Bdnf, Foxi3, Bmp4,
Acd, Mbd6, Ascl5, Pbx1, Dock1, Il10, Sppl3, Cep135, Tnfsf11, Il4, Npy1r, Hmox1, Cpne7, Hipk2, Sp6, Traf3ip2, Park7, Efnb1, Stac3, C7, Ncaph2, Krt6a, Fgf10, Gadl1, Uggt1,
Dpp9, Uros, Tchp, Erf, Hps5, Vmn2r81, Xpnpep1, Cnnm2, Tbx2, Spi1, Fbln5, Kcnj13, Kcnj2, Ccdc90b, Evc, Huwe1, Pnpla1, Ovol2, Tgfbr3, Snx10, Map3k3, Has2, Zfand5, Mesp1, Ctdsp1,
Clcn7, Cdh11, Twist2, Marcks, Ift172, Dnmt3b, Carm1, Tmem107, Rgl1, Zmynd11, Klf2, Kif1b, Strada, Slc35a3, Rreb1, Ccm2, Irx3, Dcn, Slc30a9, Zfat, Lgals1, Rspo2, Mn1, Ihh, Acan,
Fam20a, Zc2hc1b, Ighmbp2, Flnb, Mir140, Msx2, Traf7, Ptprj, Csk, Slc25a1, Taok1, Pou2af2, Ctsl, Tmem216, Cdkn1c, Prkra, Nxnl2, Npepps, Efnb2, Dnai1, Nf2, Smoc1, Bbs2, Robo1, Dvl3,
Nell1, Pthlh, Gdf11, Sox14, Fancc, Tmem161b, Lamc2, Egr2, Cbx2, Barx1, Arl2bp, Aqp3, Slco4c1, Gsx1, Kif27, Plag1, Dsp, Rad23b, Cdk10, Camk4, Dnaaf5, Lrba, Apc, Mmp21, Prdm15,
E2f6, Sox11, Lrig1, Smarca1, Gsdma3, Slc20a2, Akr1a1, Fgfr3, Ambra1, Chd7, Bnip2, Gas1, Marveld2, Dspp, Qsox1, Ehd1, Tapt1, Pou1f1, Aff3, Twist1, Col27a1, Fgfrl1, Fat4, Dmrt3, Slc24a4,
Pdpk1, Phex, Pkdcc, Rpgrip1l, Focad, Acta1, Fam83h, Dzip1l, Adamts3, Midn, Dnm2, Il12b, Stag1, Sostdc1, Mixl1, Kat14, Btaf1, Lgr6, Eya4, Dhcr7, Tgif1, Rit1, Ptbp2, Csf1, St14,
Brd2, Ift122, Lrp2, Tfap2a, Kmt2a, Gsc, Slc10a7, Pkhd1, Arid3b, Luzp1, Col1a1, Gnaq, Duoxa2, Gbx2, Ttn, Dsc1, Chaserr, Atr, Otulin, Kdf1, Ctnnb1, Tmco1, Nf1, Prdm16, Jarid2,
Rara, Or2b4, Tgfa, Eml1, Zmynd10, Dync2i1, Chl1, Gfy, Togaram1, Arl6, Dlg5, Bmp7, Mex3b, Cyp51, Zfhx4, Slc27a4, Kit, Dyrk1a, Zdhhc2, Ifitm1, Amtn, Pax7, Trim71, Clcn5, Cdk20,
Nedd4, H13, Arsb, Tshz1, Odaph, Esrp1, Cckar, Wnt5a, Krt10, Gsx2, Ntn1, Grem2, E2f3, Ska1, Trex1, Pnkp, Adamts6, Fgfr1, Snx3, Pqbp1, Mplkip, Inpp5e, Urm1, Polh, Jmjd4,
Wwp2, Mmp20, Grhl2, Fbn2, Maz, Kdelr2, Runx2, Rpl27a, Ropn1l, Chd8, Brwd3, Abcg5, Actn4, Cdkn1a, Cep97, G6pdx, Rims4, Glce, Sumo1, Cdk17, Foxg1, Phc1, Daam2, Glmn, Itgb6,
Zfp950, Lipt2, Msx1, Hsp90aa1, Megf8, Bbx, Trappc9, Npr2, Krt14, Alx3, Jmjd6, Capn6, Lhx8, Zc3hc1, Ppia, Meis3, Eif3k, Mks1, Pdgfc, Ptk2, Ptpn11, Tiparp, Ryr1, Entpd2, Tubg1,
Smg9, Mbd4, Ednrb, Ift140, Ap2b1, Setd5, Dip2a, Plod3, Wdfy3, Spred1, Cdkn1b, Dync2li1, Hand2, Carns1, Sos1, Inhba, Coro1c, Rab3gap2, Fat1, Cetn2, Parva, Sclt1, Fst, Slc38a10, Gab1,
Kifbp, Adgrf2, Pcsk6, Dlx5, Hsd17b2, Chuk, Itga11, Cecr2, Edaradd, Dnah11, Atpaf2, Lrp6, E330023G01Rik, Cplane1, Fbln1, Hapln1, Usb1, Donson, T, Fos, Mkks, Babam1, Slc39a9, Ube3b, Gnb1,
Clock, Pgap2, Smpd3, Mafb, Prkar1a, Nsun2, Gt(ROSA)26Sor, 2510009E07Rik, Rexo1, Pou3f3, Med1, Lgr5, Pds5b, Dlg1, Got2, B9d2, Ftl1, Ccl2, Rbm45, Wnt10a, Gja1, B9d1, Itgb8, Ermp1, Tyk2,
Pax8, Lztr1, E2f4, Ache, Crk, Ror2, Rnf168, Chtop, Nisch, Smad7, Kdm2b, Ctsa, Etnppl, Foxp3, Pign, Lrig3, Nfatc3, Wwtr1, Ift57, Akap17b, Sox2, Ryk, Micu1, Bmp3, Mecom,
Tcf7l2, Adgra2, Vps54, Ddr2, Isx, Ankrd11, Traf6, Rab34, Gtf2i, Rhobtb3, Cisd2, Marchf6, Bnc2, Klhl25, Polr1b, Ank, Ptch1, Trp73, Tppp3, Lef1, Col7a1, Niban1, Meox2, Pes1, Foxn3,
Col10a1, Tbx1, Mnt, Recql4, Adamts2, Tnn, Arnt, Ide, Ifnk, Vegfa, Fgf6, Ak7, Vwde, Gnas, Cep55, Slc39a4, Pak1ip1, Zfp521, Ifitm5, Wdr11, Stk11, Rfng, Fbxl19, Sh3bp2, Csnk2a1,
Insm1, Cnga2, Nxn, Pcnt, Adamtsl2, Cbs, Nek1, Pdgfra, Ccdc65, Lmnb1, Sox3, Inppl1, Fam227b, Bcl11b, Sec24b, Ptov1, Sim2, Osr2, Rlbp1, Impa1, Lztfl1, Fgf13, Gusb, Fam107b, Mboat7,
Ptpn14, Dmp1, Slc38a4, Hbs1l, Fbxw16, Vcl, Foxe1, Prickle1, Limk2, Rdh10, Fuz, Zfp414, Larp1, Gata3, Colec10, Fbxw7, Snai2, Pstpip2, Casp9, Sp7, Pcgf3, Edn1, Klf4, Lyst, Hoxa1,
Vdr, Wnt9b, Pex2, Haao, Akap9, Nodal, Cnbp, Cbl, Lgi4, Dnase1l2, Hr, Hyal2, Ids, Cep290, Mecp2, Mdga2, Fam219a, Anxa1, Etv5, Trpm6, Ddc, Nsd3, Hat1, Pnn, Chst11,
Eya1, Hmgb1, Myh10, Gsk3b, Sptbn1, Chmp1a, Cdh3, Eda, Vps25, P3h2, Pah, Htt, Prtg, Cnnm4, Dst, Ing5, Tubgcp4, Pias1, Fig4, Tedc2, Axin2, Tcirg1, Alg3, Dkk1, Klhdc2,
Ism1, Kat6a, Itgb4, Loxl3, Hps4, Slc6a3, Foxa2, Gabrg1, Ccn2, Anp32b, Cbfb, H2bc21, Bcorl1, Foxp2, Cacna1s, Sox10, Acadsb, Aspa, Insig1, Crcp, Shroom3, Gmds, Foxf2, Ctsk, Tnrc18,
Dhx35, Bcor, Wdpcp, Trp53bp2, Cfap206, Bpnt2, Atp1b1, Fbxw18, Psph, Setd2, Chd1, Lmo4, Ltbp3, Aldh1a3, Nphp3, Smad2, Slc7a7, Gskip, Tctn2, Kdm3b, Dlx1, Nkd1, Fgfr1op2, Otud7a, Ogt,
Tnf, Tfcp2l1, Trpc2, Gng8, Nfix, Wdr19, Edar, Fbxw20, Plau, Hes1, Hoxb2, Tcf4, Itgav, Rax, Notum, Grhl3, Mtf2, Acp4, Gli2, Pgap1, Med13l, Tent5c, Ccdc154, Dym, Hesx1,
Cdh23, Lyn, Lias, Dcaf5, Xpot, Vax1, Ehmt1, Hira, Dlx6, Acvr2a, Ppil1, Apaf1, Slx4, Nprl3, Alpl, Fezf2, Pitx1, Eif3c, Pax6, Krt2, Aars1, Elp2, Baz1b, Pax3, Samm50,
Rpl38, Mvp, Six1, Atf4, Hacd1, Slmap, Cdon, Ndst1, Pth1r, Atp11a, Memo1, Sptan1, Pds5a, Mmp2, Fer, Mettl5, Ankrd44, Pdgfrb, Ccno, Oca2, Ebf2, Foxc1, Dctn5, Rab36, Lrp4,
Mast4, Alkbh1, Zfp423, Zic2, Hps1, Atg4b, Son, Rai1, Nipbl, Gpc4, Map3k11, Lrrk1, Krt36, Chp1, Braf, Trip11, Slc13a4, Brat1, Sp3, Csgalnact1, Fancl, Rps6ka3, Prdm8, Irf6, Tcof1,
Atp2c1, Tbx3, Mink1, Ybx1, Tgfb2, Trp63, Gas2l2, Nfia, Eps8l2, Gabrb3, Tmem106b, Ten1, Ppp2r1b, Mcph1, Otx2, Spag6l, Zmym2, Hoxb8, Kcnq2, Glg1, Phgdh, Ifng, Creb3l2, Hectd1, Sall3,
Lhx2, Sgpl1, Tyrp1, Ehf, Pitx2, Top2b, Os9, Kif14, Apmap, Fbxw15, Met, Sox5, Cyb561, Thoc2, Cbx1, 4930453N24Rik, Bbs1, Enam, Ssbp3, Rps6ka6, Golgb1, Cdk2ap1, Itgb1, Hif1a, Fbxo42,
Igf2bp1, Dpcd, Sf3b4, Wdr62, Col4a2, Ski, Cyp2e1, Bmp1, Diaph1, Cep63, Zfp366, Antxr1, Nt5e, Arb2a, Tgfb1, Mthfd1l, Sparc, Sufu, Ttc8, Rps20, Mapk7, Lmna, Large1, Kcnn4, Skor2,
Usp1, Frs2, B3gnt2, Arpc1a, Pomk, Tmem209, Raf1, Gzmb, Slc6a4, Nos2, Pcsk5, Smg1, Pgap3, Bex3, Clps, Pkn2, Atf5, Peds1, Rb1, Kmt2b, Rsph9, Ano5, Nectin1, Ttc21b, Wdr72,
Tns3, Lama5, Kat6b, Cc2d2a, Lrrc56, Bcl3, Lasp1, Cramp1, Evc2, Cdc73, Pigv, Abca12, Cpap, Zic3, Smarca4, Kptn, Arhgap29, Irx1, Fezf1, Hras, Ssu2, Itch, Klk4, Kcnq3, Wnt9a,
Hydin, Pkd1, Pabir2, Wiz, Relt, Cycs, Ripk4, Slc4a4, Rere, Pbx3, Slc35d1, Spry2, Ptpn9, Ssr2, Sec23b, Gmnc, Slc24a5, Apex2, Kif20b, Elp1, Dync2h1, Rps19, Gkn1, Efna5, Ift56,
Atp13a1, Cert1, Mfsd12, Pvr, Dlx2, Colgalt1, Peak1, Cobll1, Klhl17, Wrn, Rgs2, Krt4, Svbp, Ncoa3, Fn1, Tbx22, Ypel2, Vmn2r1, Tmem53, Pax9, Cyp26b1, Eng, Aspm, Hcfc1, Tbc1d32,
Nog, Gldc, Abi3bp, Zfp503, Gpc3, Slc25a19, Ccp110, Esyt1, Arhgef2, Csrnp1, Nosip, Scyl1, Gfpt2, Trpv4, Ift88, Vmn2r117, Fbxo11, Isl1, Chrnb1, Amelx, Fes, Rbbp7, Tmod1, Cftr, Mgat2,
Disp1, Plxnd1, Neu1, Vps4a, Satb2, Fras1, Hnrnpa1, Slc1a4, Lhx1, Dscam, Sdccag8, Opa3, Tgds, Trabd2b, Dyrk2, Hps6, Fzd2, Kctd5, Pfas, Mthfd2, Slc26a2, Scube1, Ap5z1, Tyr, Sirt6,
Edil3, Fbn1, Krt13, Kmt2d, Pibf1, Pax1, Col2a1, Ctnnbip1, Amt, Map3k7, Nfic, Kif7, Mbd5, Krt16, Hsd17b4, Kirrel3, Ltbp1, Smoc2, Bloc1s3, Hmx1, Sc5d, Sall4, Cyb5d1, Dph1, Ckap5,
Exoc3l2, Gjb2, Ttc28, Krt6b, Slc4a2, Idua, Sox9, Ibsp, Pomgnt1, Lhx5, F7, Rcn3, Hoxb1, Tnfrsf11b, Asphd1, Kras, Col11a1, Gmpr, Hdac8, Adam23, Slc6a5, Fgf20, Vcp, Tead1, Dnah5,
Cdo1, Flna, Miga2, Dnaaf3, Mmachc, Tmem273, Casp3, Fgf9, Anapc15, Wsb2, Tom1l2, Ostm1, Gmeb2, Trappc10, Pou2f3, Slc25a21, Hhat, Xrcc5, Axin1, Socs7, Qrich1, Rogdi, Gna11, Morc2a, Abhd5,
Itgb1bp1, Drc1, Clp1, Nsd2, Tmem67, Flvcr1, Fmc1, Ptk7, Mmp14, Ddx10, Foxq1, Gtf2ird1, Sh3pxd2b, Hdac1, Sik3, Lpar4, Il1r1, Foxh1, Tpo, Six2, Ahdc1, Fgfr2, Rprd2, Errfi1, Mllt10,
Atmin, Hs2st1, Mia3, Sharpin, Ece1, Gad1, Myzap, Prss47, Tll1, Kremen1, Nectin3, Bltp2, Sfn, Specc1l, Src, Nkx3-2, Xylt1, Ficd, Asap1, Spry4, Tent5a, Pdss2, B3glct, Hic1, Ehbp1l1,
Gjb6, Fanci
